Rpd3L-Expanded complex
Macaca mulatta, Gene Ontology annotations

A protein complex that contains a histone deacetylase and is part of the chromatin remodeling machinery. In Saccharomyces cerevisiae this complex contains the Rpd3p, Sin3p, Ume1p, Pho23p, Sap30p, Sds3p, Cti6p, Rxt2p, Rxt3p, Dep1p, Ume6p, Ash1p, Dot6p, Snt1, Sif2p, Set3p, Hos2p, Tos4p and Tod6p proteins.

Identifier: GO:0070210
Synonyms: Clr6-LE complex
Parent terms: is a histone deacetylase complex; part of nuclear chromosome; part of chromatin
Aspect: cellular component
Evidence codes: IBA biological aspect of ancestor

Genes annotated directly (2):
- KMT2E (lysine methyltransferase 2E (inactive)): part of, IBA
- SETD5 (SET domain containing 5): part of, IBA
